Organism: Rattus norvegicus
Source: Rat Genome Database disease ontology annotations
Evidence codes: IDA direct assay; IEP expression pattern; IMP mutant phenotype; ISO sequence orthology

Genes annotated directly (36):
- Ada (adenosine deaminase): ISO PMID:16860713
- Alox5 (arachidonate 5-lipoxygenase): IMP PMID:9109363
- Anxa1 (annexin A1): IDA PMID:15784654
- Bdkrb1 (bradykinin receptor B1): IMP PMID:11853231
- Bdkrb2 (bradykinin receptor B2): IMP PMID:9208140; ISO PMID:15316088
- C3 (complement C3): ISO PMID:18256172
- Cat (catalase): ISO PMID:19778612
- Ccl11 (C-C motif chemokine ligand 11): IMP PMID:11564646; ISO PMID:11877329
- Ccl25 (C-C motif chemokine ligand 25): ISO PMID:18056919
- Ccl5 (C-C motif chemokine ligand 5): ISO PMID:18672096
- Ccr3 (C-C motif chemokine receptor 3): ISO PMID:17158890
- Csf3 (colony stimulating factor 3): ISO PMID:8841835
- Cxcl1 (C-X-C motif chemokine ligand 1): ISO PMID:14527170
- Cxcl10 (C-X-C motif chemokine ligand 10): ISO PMID:14527170
- Cxcl2 (C-X-C motif chemokine ligand 2): IEP PMID:21549112; ISO PMID:14527170
- Cxcl9 (C-X-C motif chemokine ligand 9): ISO PMID:14527170
- Dnah11 (dynein, axonemal, heavy chain 11): ISO from ClinVar PMID:25741868
- Ednra (endothelin receptor type A): ISO PMID:15107459
- Elane (elastase, neutrophil expressed): IMP PMID:20860667
- Esr1 (estrogen receptor 1): IMP PMID:17035596
- Icam1 (intercellular adhesion molecule 1): ISO from CTD PMID:11181422; ISO PMID:19056932; ISO PMID:19714575
- Il10 (interleukin 10): ISO from CTD PMID:11181422
- Il15 (interleukin 15): ISO PMID:10823416
- Il17a (interleukin 17A): treatment, IDA PMID:21898269
- Il1b (interleukin 1 beta): IDA PMID:20141620; IEP PMID:21898269; ISO from CTD PMID:11181422; 1 more
- Il1rn (interleukin 1 receptor antagonist): ISO PMID:8491511
- Il6 (interleukin 6): ISO from CTD PMID:11181422
- Mpo (myeloperoxidase): ISO PMID:11577999
- Nfe2l2 (NFE2 like bZIP transcription factor 2): ISO PMID:14673141
- Nos2 (nitric oxide synthase 2): IDA PMID:20141620; IEP PMID:21898269
- Pla2g6 (phospholipase A2 group VI): IEP PMID:15003994
- Ptafr (platelet-activating factor receptor): treatment, IMP PMID:8395390
- Ptgs2 (prostaglandin-endoperoxide synthase 2): IDA PMID:20141620; IEP PMID:15740981
- Selp (selectin P): ISO from CTD PMID:11181422; ISO PMID:21147071
- Serpine1 (serpin family E member 1): susceptibility, ISO PMID:23052617
- Tnf (tumor necrosis factor): IDA PMID:20141620; ISO PMID:11161459; ISO from CTD PMID:11181422

Disease: pleurisy
A pleural disease that is characterized by inflammation of the pleura, the lining of the pleural cavity surrounding the lungs.
Identifier: DOID:10247
Synonyms: pleurisies; pleuritides; pleuritis
Parent terms: is a pleural disease; is a Respiratory Tract Infections
Child terms with annotated genes: pleuropneumonia (1)
